Gene set: MITOCHONDRIAL COMPLEX III DEFICIENCY NUCLEAR
Species: Homo sapiens
Database: Enrichr library ClinVar 2025
Set type: genes associated with a disease
Resource: https://www.ncbi.nlm.nih.gov/clinvar/

Genes (10):
BCS1L, CCNI, LYRM7, TTC19, UQCC2, UQCC3, UQCRB, UQCRC2, UQCRQ, ZSWIM7
